microRNA set: GO0040020 regulation of meiosis
Species: Mus musculus
Database: miEAA, miRWalk GO mature

microRNAs (1):
- mmu-miR-149-5p
